Eosinophil, Small intestinal crypt
Mus musculus, CellMarker 2.0

Cell Ontology: CL:0000771
Papers: Identification of Enteroendocrine Regulators by Real-Time Single-Cell Differentiation Mapping. Cell 2019 (PMID 30712869)
Tissue: Small intestinal crypt
Condition: normal

Marker genes (4):
- Alpi (alkaline phosphatase, intestinal): review (PMID 30712869)
- Dclk1 (doublecortin-like kinase 1): review (PMID 30712869)
- Lyz1 (lysozyme 1): review (PMID 30712869)
- Muc2 (mucin 2): review (PMID 30712869)
